Adrenal Cancer
Homo sapiens, DisGeNET, curated associations

UMLS: C0750887
Class: Neoplastic Process

Associated genes (11):
- CTNNB1 (catenin beta 1): score 0.31; CTD; 1 papers
- TP53 (tumor protein p53): score 0.31; CTD; 1 papers
- CDC42 (cell division cycle 42): score 0.30; CTD; 1 papers
- CDKN2A (cyclin dependent kinase inhibitor 2A): score 0.30; CTD; 1 papers
- GNAS (GNAS complex locus): score 0.30; CTD; 1 papers
- GNRH1 (gonadotropin releasing hormone 1): score 0.30; CTD; 1 papers
- GNRHR (gonadotropin releasing hormone receptor): score 0.30; CTD; 1 papers
- PRKACA (protein kinase cAMP-activated catalytic subunit alpha): score 0.30; CTD; 1 papers
- PTGS2 (prostaglandin-endoperoxide synthase 2): score 0.30; CTD; 1 papers
- RB1 (RB transcriptional corepressor 1): score 0.30; CTD; 1 papers
- TSHR (thyroid stimulating hormone receptor): score 0.30; CTD; 1 papers
